Organism: Mus musculus
Source: Mouse Genome Informatics, Mammalian Phenotype annotations of single-gene genotypes

Genes whose perturbation gives this phenotype (4):
- Chd7 (chromodomain helicase DNA binding protein 7): Chd7<Whi>/Chd7<+> PMID:19809474
- Akap12 (A kinase anchor protein 12): Akap12<tm1Ihg>/Akap12<tm1Ihg> PMID:18593908
- Otx1 (orthodenticle homeobox 1): Otx1<tm1Asim>/Otx1<tm1Asim> PMID:9477321
- Actb (actin, beta): Actb<tm3.1(Sirt1)Npa>/Actb<+> PMID:17877786

Further genes annotated to more specific terms (18):
Acvr2a, Alk, Ccdc157, Cd9, Clspn, Col1a1, Dnajc6, Fhl5, Fshr, Ghr, Gnrh1, Inhba, Kit, Lpin1, Nos3, Tnfaip3, Ube2q1, vc

Phenotype: delayed fertility
ability to produce live offspring occurring at a later than expected age
Identifier: MP:0002683
Parent terms: is a abnormal sexual maturation; is a abnormal fertility/fecundity
Child terms with annotated genes: delayed male fertility (9); delayed female fertility (13)
